Transcription factor: ZNF790 (zinc finger protein 790)
Species: Homo sapiens
Database: ChEA3 tissue library, all tissues
Content: genes co-expressed with the factor in samples of this tissue

Co-expressed genes (300):
ZNF780B, RIPPLY2, ZNF713, TCF23, ZNF674, PIGUP1, ZNF793, RPL12P47, RP11-746M1.2, CRYBB2P1, ZNF253, AP4S1, RP11-307A17.2, ZBTB8B, RP11-14I17.1, AC011155.1, ZNF382, ZNF714, USHBP1, RP11-2I17.1, AP006285.1, AP006285.2, RIC3, CRYZL1, MORN3,
RP11-106M3.5, CICP3, GTF2IRD2, TMC7, ACTR3C, ZNF300, ZNF708, ZNF99, AL354828.2, CYP3A43, RP11-153M7.3, ZNF540, IFT22, OPRD1, ADGRD2, KLHL7, ZNF112, ANKRD36B, FAM221A, RPGRIP1L, LRP2BP, HCAR1, VSTM2A, SLC36A2, DRAXIN,
ZNF726, MKRN9P, AC110926.4, RP11-515E23.1, MLLT11, MCF2L2, CABP4, ZNF891, PAAF1, RO60, C2orf92, C1orf167, ZNF665, PKD1L2, C2orf81, P2RX5-TAX1BP3, MYCBPAP, RP11-217O12.1, OR7D2, MDS2, KRABD2, NPFFR1, ZNF627, FOXL2NB, SLC33A1,
YWHAQP5, TRIM73, CRPPA, CATIP, PCDHA9, OLA1P2, SPC25, PDE6A, SRP14, SMIM31, KB-1980E6.2, RP5-1000K24.2, EIF3EP2, ODAPH, AL353898.1, LHFPL5, BCAS4, BNIP3P37, VPS13B, CCDC150, MTFMT, OLA1P3, ABHD18, DAND5, RPS6P20,
LRRC36, CTC-281F24.3, SSBP2, ARMH2, ACTG1P9, ZNF567, TCEANC2, SUZ12P1, HINFP, ACBD7, ZNF774, AC073264.6, MANSC1, TMEM67, UNGP1, RP3-499B10.3, AMD1P4, RP11-80H18.3, RP11-583F2.1, PCDHGA8, C6orf141, F2RL3, FAM227A, IZUMO2, ZNF383,
EYS, AC016712.1, ZNF829, ZBTB25, MTND4P30, TSPAN10, RP1-76C18.1, TSSC2, ABHD1, PRR3, PRR19, RP11-15G8.1, DNAJC24, SPATA6L, ARL17B, CATSPERG, CCNB3P1, ZNF234, CRX, PACRGL, DZANK1, RP11-17M15.2, ZNF20, CA5A, RP1-34L19.1,
SPACA6, NUGGC, RCN2, CHRNB4, STRC, ZNF8, ATF7IP, RP11-566K19.12, FAM90A11, RBM18, CMB9-22P13.1, TMEM236, SLC51A, ZNF737, ZNF626, RP11-553K23.2, SANBR, MPV17L, AC000367.1, ZNF620, ZNF568, ZNF140, NCMAP, XPNPEP3, ZNF785,
ZNF556, ZDHHC15, CEACAM22P, RP11-624J6.2, ZNF791, RP11-44D5.1, PLA2G2C, LPO, ZNF226, SLC26A8, N4BP2L2, TSLIG3C, AC009967.3, ACTR10, NVL, GLB1L3, CFAP92, ZBTB8A, SLC19A4P, CTD-2542C24.2, DMBT1L1, RP11-111M22.2, LRMDA, HDHD2, AC005176.2,
VWA5B1, ALG11, HAUS3, FBXO48, INIP, RP11-646I6.3, PCDHGB8P, PHYHD1, LINC00674, FBXO27, WSB1, ZNF385C, KRTAP9-6, DRC8, MED18, PCDHB1, DET1, MAGI2, PDE4C, HERC2P5, CTD-2521M24.4, SRP9, LINC02210, MATCAP1, PTGR2,
TRMT10B, POLK, ZKSCAN3, CTB-50E14.5, GABPB2, TRAPPC2, ZNF283, RP11-208P4.1, SFXN2, TMPRSS11BNL, ATP1A4, CLEC4M, ZNF320, EXD1, RP11-288E14.2, ACOT11, TBC1D32, CATSPER2, FAAP24, SDHAF4, POU6F1, HYKK, PSPN, PCDHB13, CFAP97D1,
PCDHA4, TMEM213, LRTOMT, FBXO36, C15orf40, ZNF483, H3-3B, LAMTOR3, CNR2, SERF1A, SLC9A4, ZNF675, FRMD1, C5AR2, NYAP2, RIMS2, KCTD19, IPO5P1, POLR2J2, KIR3DX1, ZNF766, GSTA4, CROCCP3, C17orf75, CARD14,
IRAK1BP1, ZNF70, BSND, TMEM116, AC156455.2, RAD52, RP11-250H24.6, LYPD5, HERC2P8, RP11-1016B18.1, CATSPERB, AGO3, RPLP0P2, IFT81, MTND1P10, CCDC90B, SAG, STPG1, TMTC4, TUBA1A, DYNLT1, RP11-809N15.3, DDX50P1, PTGES3L, RP11-804M7.1
